Organism: Mus musculus
Source: Gene Ontology annotations
Aspect: biological process
Evidence codes: IBA biological aspect of ancestor; IEA electronic annotation; IMP mutant phenotype; ISO sequence orthology; ISS sequence or structural similarity

Genes annotated directly (2):
- Atp2c1 (ATPase, Ca++-sequestering): involved in, IMP PMID:19793975; ISS; IEA; ISO
- Tmem165 (transmembrane protein 165): involved in, IBA

GO term: Golgi calcium ion homeostasis
Any process involved in the maintenance of an internal steady state of calcium ions within the Golgi apparatus of a cell or between the Golgi and its surroundings.
Identifier: GO:0032468
Synonyms: calcium ion homeostasis in Golgi; Golgi calcium ion concentration regulation; regulation of calcium ion concentration in Golgi; regulation of Golgi calcium ion concentration
Parent terms: is a intracellular calcium ion homeostasis
